# rippling muscle disease 2

Organism: Mus musculus
Source: Rat Genome Database disease ontology annotations
Evidence codes: IAGP association of genotype and phenotype; ISO sequence orthology

A muscle tissue disease characterized by mechanically triggered contractions of skeletal muscle and that has material basis in mutation in the caveolin-3 gene (CAV3) on chromosome 3p25.

Genes annotated directly (1):
- Cav3 (caveolin 3): IAGP from MouseDO; ISO from OMIM; ISO from ClinVar PMID:24033266; 1 more

Identifier: DOID:0060255
Synonyms: autosomal dominant limb-girdle muscular dystrophy type 1C; caveolinopathy; LGMD1C; limb-girdle muscular dystrophy due to caveolin-3 deficiency; limb-girdle muscular dystrophy type 1C; limb-girdle muscular dystrophy type 1C, autosomal recessive
Parent terms: is a autosomal dominant limb-girdle muscular dystrophy
